GO term: acetyltransferase activator activity
Species: Caenorhabditis elegans
Database: Gene Ontology annotations
Description: Binds to and increases the activity of an acetyltransferase, an enzyme which catalyzes the transfer of an acetyl group to an acceptor molecule.
Identifier: GO:0010698
Synonyms: acetyltransferase stimulator activity
Parent terms: is a enzyme activator activity
Aspect: molecular function
Evidence codes: IBA biological aspect of ancestor

Genes annotated directly (2):
- cra-1 (N-terminal acetyltransferase B complex subunit NAA25 homolog): enables, IBA
- hpo-29 (N-alpha-acetyltransferase 16, NatA auxiliary subunit): enables, IBA
